# Acute leukemia

Organism: Homo sapiens
Source: Human Phenotype Ontology gene annotations

A clonal (malignant) hematopoietic disorder with an acute onset, affecting the bone marrow and the peripheral blood. The malignant cells show minimal differentiation and are called blasts, either myeloid blasts (myeloblasts) or lymphoid blasts (lymphoblasts).

Genes with this phenotype in their diseases (21):
- EVC (EvC ciliary complex subunit 1): Ellis-Van Creveld syndrome (ORPHA:289, occasional)
- CALR (calreticulin): Essential thrombocythemia (ORPHA:3318, occasional)
- SH2B3 (SH2B adaptor protein 3): Essential thrombocythemia (ORPHA:3318, occasional)
- STS (steroid sulfatase): Syndromic recessive X-linked ichthyosis (ORPHA:281090, occasional)
- TREM2 (triggering receptor expressed on myeloid cells 2): Nasu-Hakola disease (ORPHA:2770, occasional)
- LIG4 (DNA ligase 4): LIG4 syndrome (ORPHA:99812, frequent)
- PRKACA (protein kinase cAMP-activated catalytic subunit alpha): Ellis-Van Creveld syndrome (ORPHA:289, occasional)
- PIGL (phosphatidylinositol glycan anchor biosynthesis class L): CHIME syndrome (ORPHA:3474, occasional)
- TET2 (tet methylcytosine dioxygenase 2): Essential thrombocythemia (ORPHA:3318, occasional)
- GLI1 (GLI family zinc finger 1): Ellis-Van Creveld syndrome (ORPHA:289, occasional)
- NBN (nibrin): Nijmegen breakage syndrome (ORPHA:647, occasional)
- GATA2 (GATA binding protein 2): GATA2 deficiency spectrum (ORPHA:228423, very frequent)
- PRKACB (protein kinase cAMP-activated catalytic subunit beta): Ellis-Van Creveld syndrome (ORPHA:289, occasional)
- ATRX (ATRX chromatin remodeler): Alpha-thalassemia-myelodysplastic syndrome (ORPHA:231401, occasional)
- TP53 (tumor protein p53): Li-Fraumeni syndrome (OMIM:151623); Essential thrombocythemia (ORPHA:3318, occasional)
- EVC2 (EvC ciliary complex subunit 2): Ellis-Van Creveld syndrome (ORPHA:289, occasional)
- TYROBP (transmembrane immune signaling adaptor TYROBP): Nasu-Hakola disease (ORPHA:2770, occasional)
- WAS (WASP actin nucleation promoting factor): Wiskott-Aldrich syndrome (ORPHA:906, occasional)
- JAK2 (Janus kinase 2): Essential thrombocythemia (ORPHA:3318, occasional); Polycythemia vera (ORPHA:729, very frequent)
- MPL (MPL proto-oncogene, thrombopoietin receptor): Essential thrombocythemia (ORPHA:3318, occasional)
- DYNC2LI1 (dynein cytoplasmic 2 light intermediate chain 1): Ellis-Van Creveld syndrome (ORPHA:289, occasional)

Further genes annotated to more specific terms (95):
- BUB3 (BUB3 mitotic checkpoint protein)
- DKC1 (dyskerin pseudouridine synthase 1)
- RPL35A (ribosomal protein L35a)
- RPL5 (ribosomal protein L5)
- EFL1 (elongation factor like GTPase 1)
- IDH1 (isocitrate dehydrogenase (NADP(+)) 1)
- TSR2 (TSR2 ribosome maturation factor)
- THPO (thrombopoietin)
- RPL11 (ribosomal protein L11)
- ERBB3 (erb-b2 receptor tyrosine kinase 3)
- RPS7 (ribosomal protein S7)
- DNMT3A (DNA methyltransferase 3 alpha)
- RPS17 (ribosomal protein S17)
- TCIRG1 (T cell immune regulator 1, ATPase H+ transporting V0 subunit a3)
- GNB1 (G protein subunit beta 1)
- MBD4 (methyl-CpG binding domain 4, DNA glycosylase)
- RPL8 (ribosomal protein L8)
- CDKN2A (cyclin dependent kinase inhibitor 2A)
- LPP (LIM domain containing preferred translocation partner in lipoma)
- RPL31 (ribosomal protein L31)
- ADA2 (adenosine deaminase 2)
- RPS28 (ribosomal protein S28)
- SPRED1 (sprouty related EVH1 domain containing 1)
- KIT (KIT proto-oncogene, receptor tyrosine kinase)
- SAMD9 (sterile alpha motif domain containing 9)
- DNAJC21 (DnaJ heat shock protein family (Hsp40) member C21)
- MDM2 (MDM2 proto-oncogene)
- CLPB (ClpB family mitochondrial disaggregase)
- TERT (telomerase reverse transcriptase)
- SRP19 (signal recognition particle 19)
- PALB2 (partner and localizer of BRCA2)
- SRP54 (signal recognition particle 54)
- TRIP13 (thyroid hormone receptor interactor 13)
- RPS27 (ribosomal protein S27)
- KRAS (KRas proto-oncogene, GTPase)
- ADH5 (alcohol dehydrogenase 5 (class III), chi polypeptide)
- BRCA2 (BRCA2 DNA repair associated)
- TCF3 (transcription factor 3)
- SRSF2 (serine and arginine rich splicing factor 2)
- BCR (BCR activator of RhoGEF and GTPase)
- FLT3 (fms related receptor tyrosine kinase 3)
- ASXL1 (ASXL transcriptional regulator 1)
- SBDS (SBDS ribosome maturation factor)
- GFI1 (growth factor independent 1 transcriptional repressor)
- RPS20 (ribosomal protein S20)
- RPS29 (ribosomal protein S29)
- DDX41 (DEAD-box helicase 41)
- CHIC2 (cysteine rich hydrophobic domain 2)
- MEFV (MEFV innate immunity regulator, pyrin)
- MSH2 (mutS homolog 2)
- RPS14 (ribosomal protein S14)
- RUNX1 (RUNX family transcription factor 1)
- RPS15A (ribosomal protein S15a)
- BUB1 (BUB1 mitotic checkpoint serine/threonine kinase)
- BUB1B (BUB1 mitotic checkpoint serine/threonine kinase B)
- SH3GL1 (SH3 domain containing GRB2 like 1, endophilin A2)
- CHEK2 (checkpoint kinase 2)
- BLM (BLM RecQ like helicase)
- BAX (BCL2 associated X, apoptosis regulator)
- RPS26 (ribosomal protein S26)
- RPL26 (ribosomal protein L26)
- ABL1 (ABL proto-oncogene 1, non-receptor tyrosine kinase)
- ELANE (elastase, neutrophil expressed)
- MLLT10 (MLLT10 histone lysine methyltransferase DOT1L cofactor)
- SMPD1 (sphingomyelin phosphodiesterase 1)
- NUP214 (nucleoporin 214)
- DUT (deoxyuridine triphosphatase)
- CEP57 (centrosomal protein 57)
- RARA (retinoic acid receptor alpha)
- PICALM (phosphatidylinositol binding clathrin assembly protein)
- HAX1 (HCLS1 associated protein X-1)
- IKZF1 (IKAROS family zinc finger 1)
- RPL35 (ribosomal protein L35)
- RPS10 (ribosomal protein S10)
- RPL9 (ribosomal protein L9)
- NSD1 (nuclear receptor binding SET domain protein 1)
- LZTR1 (leucine zipper like post translational regulator 1)
- CEBPA (CCAAT enhancer binding protein alpha)
- HEATR3 (HEAT repeat containing 3)
- SF3B1 (splicing factor 3b subunit 1)
- ATM (ATM serine/threonine kinase)
- ETV6 (ETS variant transcription factor 6)
- RPS24 (ribosomal protein S24)
- PTPN6 (protein tyrosine phosphatase non-receptor type 6)
- GATA1 (GATA binding protein 1)
- UBE2T (ubiquitin conjugating enzyme E2 T)
- RPL27 (ribosomal protein L27)
- APC2 (APC regulator of Wnt signaling pathway 2)
- TAL1 (TAL bHLH transcription factor 1, erythroid differentiation factor)
- SAMD9L (sterile alpha motif domain containing 9 like)
- RPL15 (ribosomal protein L15)
- RPL18 (ribosomal protein L18)
- NPM1 (nucleophosmin 1)
- RPS19 (ribosomal protein S19)
- TAL2 (TAL bHLH transcription factor 2)

Identifier: HP:0002488
Synonyms: Acute leukaemia; Acute leukemias
Parent terms: is a Leukemia
Child terms with annotated genes: Acute myeloid leukemia (76); Acute myelomonocytic leukemia (2); Acute promyelocytic leukemia (2); Acute monocytic leukemia (3); Acute lymphoblastic leukemia (37)
